Organism: Candida albicans SC5314
Source: Gene Ontology annotations
Aspect: biological process
Evidence codes: IBA biological aspect of ancestor; ISO sequence orthology

Genes annotated directly (5):
- CAALFM_C602020CA (uncharacterized protein): involved in, IBA
- PEX13 (peroxin): acts upstream of or within, ISO PMID:16978390 | involved in, IBA
- PEX14 (Pex14p): acts upstream of or within, ISO PMID:16978390 | involved in, IBA
- PEX5 (Pex5p): acts upstream of or within, ISO PMID:16978390 | involved in, IBA
- PEX7 (Pex7p): acts upstream of or within, ISO PMID:16978390

GO term: protein import into peroxisome matrix, docking
The process in which a complex formed of a peroxisome targeting sequence (PTS) receptor bound to a PTS-bearing protein docks with translocation machinery in the peroxisomal membrane.
Identifier: GO:0016560
Synonyms: peroxisome matrix protein import, docking; protein docking during peroxisome matrix protein import; protein docking during protein import into peroxisome matrix; protein docking during protein transport into peroxisome matrix; protein transport into peroxisome matrix, docking
Parent terms: is a intracellular protein localization; part of protein import into peroxisome matrix
